Familial lipase maturation factor 1 deficiency
Homo sapiens, Orphanet rare diseases and associated genes

Identifier: ORPHA:535453
Parent terms: is a Familial chylomicronemia syndrome

Associated genes (1):
- LMF1 (lipase maturation factor 1): disease-causing germline mutation(s), PMID:25732519 PMID:29980054
